# MP:0000688 lymphoid hyperplasia

Organism: Mus musculus
Source: Enrichr library MGI Mammalian Phenotype 2017
Set type: genes associated with a phenotype

Genes (21):
- Cdkn2c (cyclin dependent kinase inhibitor 2C)
- Ung (uracil DNA glycosylase)
- Csf2 (colony stimulating factor 2 (granulocyte-macrophage))
- Fas (Fas cell surface death receptor)
- Tinf2 (Terf1 (TRF1)-interacting nuclear factor 2)
- Ptprcap (protein tyrosine phosphatase receptor type C polypeptide-associated protein)
- C8ORF4
- Fen1 (flap structure specific endonuclease 1)
- Tbk1 (TANK-binding kinase 1)
- Il2ra (interleukin 2 receptor, alpha chain)
- Foxo3 (forkhead box O3)
- Hmga1 (high mobility group AT-hook 1)
- Nfkb1 (nuclear factor of kappa light polypeptide gene enhancer in B cells 1, p105)
- Ppm1d (protein phosphatase 1D magnesium-dependent, delta isoform)
- Peli1 (pellino 1)
- Il12rb2 (interleukin 12 receptor, beta 2)
- Chd2 (chromodomain helicase DNA binding protein 2)
- Mtus1 (mitochondrial tumor suppressor 1)
- Kmt2a (lysine (K)-specific methyltransferase 2A)
- Pten (phosphatase and tensin homolog)
- Fasl (Fas ligand)
